# neuronal ribonucleoprotein granule

Organism: Xenopus tropicalis
Source: Gene Ontology annotations
Aspect: cellular component
Evidence codes: IBA biological aspect of ancestor; ISS sequence or structural similarity

A ribonucleoprotein complex that is found in the cytoplasm of axons and dendrites, and transports translationally silenced mRNAs to dendritic synapses, where they are released and translated in response to specific exogenous stimuli.

Genes annotated directly (2):
- arc (activity-regulated cytoskeleton-associated protein): is active in, IBA
- fmr1 (fragile X messenger ribonucleoprotein 1): is active in, ISS | located in, ISS

Identifier: GO:0071598
Synonyms: neuronal RNP granule
Parent terms: is a cytoplasmic ribonucleoprotein granule; part of neuron projection cytoplasm
